GO term: 3-deoxyglucosone dehydrogenase (NAD+) activity
Species: Homo sapiens
Database: Gene Ontology annotations
Description: Catalysis of the reaction: 3-deoxyglucosone + H2O + NAD+ = 2-dehydro-3-deoxy-D-gluconate + 2 H+ + NADH.
Identifier: GO:0106373
Parent terms: is a aldehyde dehydrogenase (NAD+) activity
Aspect: molecular function
Evidence codes: IDA direct assay; IEA electronic annotation

Genes annotated directly (1):
- ALDH1A1 (aldehyde dehydrogenase 1 family member A1): enables, IDA PMID:17175089; IEA
